# MYBL2 (MYB proto-oncogene like 2)

Organism: Homo sapiens
Source: ChEA3, ARCHS4 co-expression library
Content: the 300 genes whose expression follows the factor's most closely across public RNA-seq samples

Co-expressed genes (300):
TRIM28, E2F1, KIFC1, CDCA5, LMNB2, FOXM1, INCENP, SSRP1, HNRNPAB, RCC2, PKMYT1, POLD1, CDC25A, MAZ, WDR5, NCAPD2, LMNB1, MCM5, CHAF1A, RECQL4, HDGF, VARS1, U2AF2, ATAD3A, AHCY,
ALYREF, PRPF19, TPX2, EIF3B, H2AX, MCM4, MCM3, CDT1, TFDP1, EIF4G1, HNRNPL, CAD, UBE2S, PLK1, HCFC1, TCF3, RRM2, RACGAP1, RCC1, EIF3C, MCM7, FEN1, NCAPG2, ESPL1, KIF2C,
FKBP4, MRPL12, PES1, NACC1, CCT3, TTLL12, RPL8, SPAG5, PA2G4, PRRC2A, FANCI, TICRR, IRAK1, PARP1, HNRNPUL1, ILF3, DAZAP1, KLRG2, TYMS, NOC2L, BOP1, SRM, PCNA, IPO4, HASPIN,
LRRC59, LIG1, TK1, TACC3, POLE, RAD54L, KPNB1, TEAD4, EIF5A, CCNA2, SAPCD2, STIP1, GCN1, CARM1, SAE1, YBX1, SLC25A10, EEF2, ZNF598, CCT7, DHFR, TRAP1, SNRPA, NCAPH, MYBBP1A,
JPT2, CLUH, EXO1, TIMELESS, DDX54, PRMT1, SERBP1, NSD2, SMC1A, CDC20, SRRT, MCM6, DDX11, RANGAP1, ARHGAP11A, LARP1, THOP1, SNRPB, CDC6, CCNF, MDC1, TCOF1, PKN3, RPSA, PSMD3,
TRIP13, PPM1G, TCF19, NUP205, ZWINT, RAVER1, CHERP, PRPF8, TRAF7, CCT4, NUP210, GANAB, TUBB, ATAD2, CHTF18, SMG5, ATAD3B, HIRA, MTHFD1, PAICS, PHB2, RPL7A, NELFB, ENTR1, UNG,
DHX37, LONP1, NONO, MTA2, C1QBP, CSE1L, CBX2, CDCA8, SF3B3, SMARCD2, RPL4, NUP188, BUB1B, NPM3, HNRNPM, HNRNPF, PPP1R14B, TMPO, RPS2, SENP3, IQGAP3, SCRIB, UBTF, DYNC2I2, CDC45,
FUS, HMGA1, FANCA, KIF20A, NCAPD3, PYCR1, HSPD1, GATAD2A, CTPS1, INTS1, PHB1, CLPTM1L, SRSF1, PRKDC, USP5, PRC1, NT5DC2, CEP55, CCT5, SLC1A5, MTA1, NOLC1, SNRNP200, KIF4A, KIF11,
POLD2, MRPL37, DTL, SF3B2, TONSL, CENPO, SHMT2, HMMR, BSG, SMPD4, UBQLN4, SF3A1, BUB1, SMC4, RAD23B, RRP1B, ZMYND19, PRKCSH, SF3A2, IPO5, NCAPG, TOPBP1, UPF1, NSUN2, RFC3,
CDCA4, IMPDH2, TUBB4B, HNRNPD, DUS1L, AURKB, CCT6A, TROAP, RPLP0, HJURP, CKAP5, ICMT, HNRNPU, LRPPRC, TUBA1B, EEF1G, SAMD1, SACK1D, FBXL19, PFAS, KHSRP, PKM, TUFM, EIF4H, CCDC86,
GTF3C1, DDB1, AARS1, XPO1, BAG6, POM121, ZNF512B, RUMY4, MCM10, ANP32A, PPP5C, PGAM1, ORC1, DHX9, RPS17, RPS2P5, RANBP1, KIF22, GAPDH, TUBG1, SF3B4, SLC4A2, DSCC1, XRCC6, UHRF1,
RNF40, FBL, NCLN, SND1, KDM1A, AK2, NME2, TRRAP, SMARCC1, CPSF1, STRN4, PGAM5, UBA1, SETD1A, SART1, MELK, DARS2, POC1A, XRCC3, SLC7A1, PTPA, SMARCA4, CIZ1, ENO1, GINS1
